InterPro Predicted Protein Domain Annotations
Organism: Homo sapiens
Source: Harmonizome
Protein domains predicted for gene products based on sequence similarity to known domain signatures

MSH2, MSH3, MSH4, MSH5, MSH6 (DNA mismatch repair protein MutS, C-terminal)
CSN1S1 (Alpha-s1 casein)
FANCC (Fanconi anaemia group C protein)
AMHR2 (Anti-muellerian hormone receptor, type II)
PGS1, PLD1, PLD2, PLD6 (Phospholipase D-like domain)
CHAF1A (Chromatin assembly factor 1 subunit A)
CACNG7 (Voltage-dependent calcium channel, gamma-7 subunit)
MTG1 (GTPase, MTG1)
RBL1 (Retinoblastoma-like protein 1)
NPB, NPW (Neuropeptide B/W precursor family)
LOC102725135, TMCC1, TMCC2, TMCC3 (Predicted transmembrane/coiled-coil 2 protein)
RBM17 (Splicing factor, SPF45)
MBIP (MAP3K12-binding inhibitory protein 1)
SRRT (Arsenite-resistance protein 2)
DYNLT1, DYNLT3, DYNLT2, DYNLT5, DYNLT2B, DYNLT4 (Tctex-1)
SLC19A3 (Thiamine transporter 2)
KIAA0319, LRP11, MANSC1, MANSC4, SPINT1 (Seven cysteines, N-terminal)
TOP1, TOP1MT (Topoisomerase I C-terminal domain)
NHS, NHSL1 (Nance-Horan syndrome protein family)
LXN, RARRES1 (Proteinase inhibitor I47, latexin)
CATSPER4 (Cation channel sperm-associated protein 4)
UBA52 (Ribosomal protein L40e)
LRRC37A, LRRC37A2, LRRC37A3, LRRC37B (LRRC37A/B like protein 1, C-terminal)
GALE (UDP-glucose 4-epimerase GalE)
TENM3, TENM4 (Rhs repeat-associated core)
POLH, POLI, POLK, REV1 (DNA-repair protein, UmuC-like, N-terminal)
TOP2A (DNA topoisomerase II-alpha)
HENMT1 (3'-RNA ribose 2'-O-methyltransferase, Hen1)
COX8A, COX8C (Cytochrome c oxidase subunit VIII/photosystem I reaction centre subunit IX)
RPUSD2, RPUSD4 (Pseudouridine synthase, RluC/RluD, conserved site)
